Organism: Homo sapiens
Source: Harmonizome dataset InterPro Predicted Protein Domain Annotations
Set type: protein domain
Association: protein-protein domain associations by sequence similarity to domain signatures
Measurement: association by computational motif search

Genes (12):
- CUL1 (cullin 1)
- CUL5 (cullin 5)
- EXOC7 (exocyst complex component 7)
- CACUL1 (CDK2 associated cullin domain 1)
- COG8 (component of oligomeric golgi complex 8)
- CUL3 (cullin 3)
- CUL4B (cullin 4B)
- PRR5 (proline rich 5)
- EXOC8 (exocyst complex component 8)
- CUL2 (cullin 2)
- VPS51 (VPS51 subunit of GARP complex)
- CUL4A (cullin 4A)

Gene set: Cullin repeat-like-containing domain
Link: https://www.ebi.ac.uk/interpro/entry/IPR016159
